Organism: Rattus norvegicus
Source: Rat Genome Database disease ontology annotations
Evidence codes: ISO sequence orthology

Genes annotated directly (5):
- Flt4 (Fms related receptor tyrosine kinase 4): ISO from ClinVar
- Pbx3 (PBX homeobox 3): ISO PMID:22426282
- Tab2 (TGF-beta activated kinase 1/MAP3K7 binding protein 2): ISO PMID:20493459
- Pbx1 (PBX homeobox 1): ISO PMID:31625560
- Gata5 (GATA binding protein 5): ISO from ClinVar PMID:25741868

Further genes annotated to more specific terms (9):
- Nr2f2 (nuclear receptor subfamily 2, group F, member 2)
- Xirp2 (xin actin-binding repeat containing 2)
- Bmp7 (bone morphogenetic protein 7)
- Chek2 (checkpoint kinase 2)
- Plxnd1 (plexin D1)
- Creld1 (CRELD disulfide isomerase 1)
- Gdf1 (growth differentiation factor 1)
- Smad2 (SMAD family member 2)
- Zic3 (Zic family zinc finger 3)

Disease: Congenital Heart Defects, Multiple Types
Identifier: DOID:9008565
Parent terms: is a congenital heart disease
Child terms with annotated genes: visceral heterotaxy 1 (1); multiple types of congenital heart defects 6 (1); Congenital Heart Defects, Multiple Types, 7 (1); Congenital Heart Defects, Multiple Types, 4 (4); CONGENITAL HEART DEFECTS, MULTIPLE TYPES, 8, WITH OR WITHOUT HETEROTAXY (1); Congenital Heart Defects, Multiple Types, 9 (1); Congenital Heart Defects, Multiple Types, 3 (1); Congenital Heart Defects, Multiple Types, 2 (1); Congenital Heart Defects, Multiple Types, 5 (1)
